microRNA set: LGR5
Species: Homo sapiens
Database: miEAA, miRTarBase mature

microRNAs (6):
hsa-miR-124-3p, hsa-miR-142-3p, hsa-miR-361-3p, hsa-miR-3679-3p, hsa-miR-526b-5p, hsa-miR-6793-3p
